HO-1-N-1
Homo sapiens, Harmonizome dataset GDSC Cell Line Gene Expression Profiles

Set type: cell line
Association: gene-cell line associations by differential expression of gene across cell lines
Measurement: gene expression by microarray

High expression (109):
PRKAA1, ITCH, ULBP2, MYO1B, ANXA2P2, LPAR3, RNF114, SAMD9, CCT5, TARS1, BSG, SAA1, CAST, WNT7A, CXCL11, OSTF1, ITPRID2, PML, SAA4, P2RY6, AGFG1, RIPK2, PICALM, CCNC, STK3,
ARPC2, TNFRSF21, IDO1, GALK2, CAB39, KRT17, RTCA, RBMS2, ZDHHC13, KRT6B, FYB1, RALA, ERP44, TMBIM1, APOBEC3B, PGM3, FGFBP1, EEA1, KRT14, FKBP1A, ELL2, IL1A, S100A7, UCHL3, TMEM51,
CHRNB1, ITGA2, RNF141, FGD6, PTBP3, ERAP2, KRT31, MAPK1, THBS1, MTM1, SYTL2, CAP1, LAMA3, S100A8, MXD1, DYNLRB1, RAB27B, NUP155, UBE2B, CDK7, FXYD5, OAT, PAIP1, APOOL, OLFM4,
RAD23B, CALML3, PLAAT4, TMOD3, PSMF1, F3, IRF6, SRD5A1, MRPS30, PSMA5, IL1RN, SPRR2B, GBP1, CLDN1, PDCD6, PLS3, HACD2, SOX15, CLIC3, MIA3, JPT1, TRIP13, RRAS2, UEVLD, ATG5,
RAI14, ANXA1, SLC31A2, SDHA, ADRB2, PYGL, GLUD2, IL1B, PIGL

Low expression (370):
ITFG2, CECR7, PDE4C, NKX3-2, ANGEL2, SCAP, PKP4, ZNF175, SRD5A3, UIMC1, GPM6A, SLC25A44, AHSA2P, POM121L9P, HPS4, ELK1, NCOA1, MARCHF7, WDR13, SETD4, BAZ2B, SLC25A16, LOC399491, CLEC3B, RBM8A,
SLC25A14, ERBB4, HSD17B14, RGL1, NRXN3, CST8, EPX, PGGHG, RPRD2, SRSF6, CA11, ARL17A, FKRP, CLIC2, NISCH, EEF1A2, C1QL1, CSAD, FBXO11, RUNX1T1, MAT2A, BMPER, FAM53C, DCAF8, DHX30,
TBL1X, TRPC5, EFS, GRM5, HCFC1, ZNF444, CYP2R1, UBE2G2, PRX, ATF5, PGK2, ID2, ETV1, GTF3C2, PCGF3, GPATCH4, MAPT, BRPF1, SPATA1, SENP5, ACTC1, RAF1, RAB11FIP3, CA4, ANKRD55,
MAZ, TTC31, PDE6G, HDAC4, IP6K2, HCG18, CILP, ACTN2, NPRL2, KHDRBS2, NDUFB11, IPO9, COXFA4, BCL9, HDAC6, PPP1R10, SCMH1, SLC25A38, WDR6, RHBDD3, CELF3, LOC202181, EXTL2, KHK, CCDC57,
SETD1B, OR2F1, NFATC2IP, RBM10, SYNE1, KMT5B, GNRH2, PI15, SUGP1, GRPR, BMP2K, USP21, TENT2, NPAS3, NPY6RP, FBXO9, ADGRL1, SH2B1, DLX5, KCNQ1, LONP2, NRTN, TEX264, BRAP, CTCF,
FHIT, CPLX3, ANKRD36B, RRP15, PEX26, KIR2DL3, SETMAR, ZPBP, PRR14, RBM5, DND1, ZBTB24, FLJ42627, KCTD17, LY6H, FLJ21369, NHLRC2, CDK4, MGC2889, PHF8, LTA, MYEF2, DRC3, ABCC5, IFNA7,
LRRC14, SOX3, XPC, GSTM5, MAML1, LILRB2, TMEM121, UROS, SHQ1, POGZ, CSPG4, PRR3, LEF1, VPS13B, JUND, HTR1E, ALAS1, CARD8, MSTO1, SOX12, MOAP1, EP400, NDST2, FRS3, ZMYM4,
ASNSD1, TOP2B, KRABD4, EIF1AX, TRAPPC2, URB2, ZNF80, TMEM161A, PRSS12, ADCY8, ITK, MEF2A, PHKA2, MYNN, EPHB3, PRKCB, POF1B, ATP1A3, XRCC3, PDHB, TIPRL, TAOK2, STAB1, DVL3, SPAG6,
MC5R, LOC155060, USP34, PCDHGA11, PMVK, E2F6, CHPT1, KIAA0319, IL5RA, NACC1, PLEKHO1, H3C11, BBS1, KRR1, RAB11FIP2, TGM1, KLHDC4, TJAP1, UBR5, DIP2C, AVIL, FBXW12, PRKACG, KLHL20, NEK1,
WNK1, HOXA7, SPHK2, TSC1, KAT6A, RXYLT1, BMP5, PLXNC1, ACVR1, CCN4, VPS11, MPP2, QTRT1, TMEM147, NFIX, PCBP4, RBM15B, HAPLN2, CALY, CFAP44, KISS1, ETFB, DDX3X, NDRG4, ZNF180,
SCLY, ZNF45, SLC22A8, LRRC37A, WDR82, GPD2, KIAA0232, GRK3, CSDC2, SLC25A36, VIL1, CPQ, CHRNA3, SHOX2, F13B, ARC, SMARCA5, APPL1, SMC1A, SMAD6, ZNF384, RYBP, ZNF345, TMEM143, ACAP2,
TGS1, MAP3K12, HERC2, PHF21A, PLXND1, ALDH5A1, ASPSCR1, MST1, ARSF, LY6G6E, IGLC1, APOE, KIDINS220, PDE12, IL5, ZNF26, RNFT2, NANOG, ADCY10, CLK2, SUGP2, UBP1, LMO3, CRISP2, HP,
EPB42, OPA1, ACADL, PTGER1, TARBP2, QRICH1, SMPD3, EMX1, EIF1B, TRIM66, APH1A, TIMM8A, OCA2, APPBP2, SLTM, SLC7A8, ZNF764, GK, SOX11, SIRT3, PDC, ZNF500, TRIAP1, VAMP4, SF1,
AKAP3, CDSN, CDK3, DENND4B, SLC9A5, C5AR2, CLCNKB, LARS2, TAF1C, VPS50, DPT, ZNF358, ZNF324B, ZNF767P, LRRC19, ALMS1, ESRRG, CXCR4, CLCN3, SCN8A, TNN, CD8A, DVL2, CAD, UQCRC1,
NTN1, SARNP, EXOC7, TTC22, CYP2E1, SOX10, MAOB, MAP3K15, BEX4, FGD1, ADAM18, KRT24, SLC22A1, MYOG, NUDT11, COQ8A, ING2, RAMP2, GNL3L, KLHL27
